Signature: Lung_Takahashi05_17genes
Species: Homo sapiens
Database: GeneSigDB
Description: Table 4. The genes used in FNN class predictor for one set of six lung cancer modeling datasets
Tissue: Lung
Study organism: Human
Platform: Affymetrix array (custom)
Source paper: PMID 15308545, Table41

Genes (17):
AGER, APLP1, ARSA, CHGA, CP, CTSZ, INSM1, ISL1, KRT5, PTPRN, SCG2, SCG5, SCGN, SLC8A2, SNAP25, SV2A, TP63
